Organism: Homo sapiens
Source: Harmonizome dataset DisGeNET Gene-Disease Associations
Set type: disease
Association: gene-disease associations curated from genetic association studies
Measurement: genetic association by data aggregation from genome-wide association and other genetic association studies

Genes (13):
TP53, PTGS2, CD3E, CDKN2A, CD3D, BRCA2, MSH6, PMS2, VEGFA, MUC6, ZAP70, CD247, EZH2

Set: Endocervical Carcinoma
Link: https://www.disgenet.org/browser/0/1/0/C1299237
